Congenital Total Cataract
Homo sapiens, Harmonizome dataset DisGeNET Gene-Disease Associations

Link: https://www.disgenet.org/browser/0/1/0/C0266539
Set type: disease
Association: gene-disease associations curated from genetic association studies
Measurement: genetic association by data aggregation from genome-wide association and other genetic association studies

Genes (16):
- AGK (acylglycerol kinase)
- CRYAA (crystallin alpha A)
- CRYBB2 (crystallin beta B2)
- CRYGB (crystallin gamma B)
- DNMBP (dynamin binding protein)
- EPHA2 (EPH receptor A2)
- FYCO1 (FYVE and coiled-coil domain autophagy adaptor 1)
- GCNT2 (glucosaminyl (N-acetyl) transferase 2 (I blood group))
- GJA8 (gap junction protein alpha 8)
- HSF4 (heat shock transcription factor 4)
- LEMD2 (LEM domain nuclear envelope protein 2)
- LIM2 (lens intrinsic membrane protein 2)
- LSS (lanosterol synthase)
- MIP (major intrinsic protein of lens fiber)
- NHS (NHS actin remodeling regulator)
- SIPA1L3 (signal induced proliferation associated 1 like 3)
